GO term: negative regulation of pyruvate decarboxylation to acetyl-CoA
Species: Rattus norvegicus
Database: Gene Ontology annotations
Description: Any process that stops, prevents or reduces the frequency, rate or extent of the chemical reactions and pathways resulting in the formation of acetyl-CoA from pyruvate. In most organisms, this pathway links glycolysis to the TCA cycle, by a series of three reactions carried out by a multisubunit complex called the 'pyruvate dehydrogenase complex', even though pyruvate dehydrogenase activity describes only one of those reactions.
Identifier: GO:0160218
Synonyms: negative regulation of acetyl-CoA biosynthetic process from pyruvate
Parent terms: is a regulation of pyruvate decarboxylation to acetyl-CoA; is a negative regulation of acetyl-CoA biosynthesis
Regulates: negatively regulates pyruvate decarboxylation to acetyl-CoA
Aspect: biological process
Evidence codes: IEA electronic annotation; ISO sequence orthology

Genes annotated directly (2):
- Sirt4 (sirtuin 4): involved in, IEA; ISO
- Pgk1 (phosphoglycerate kinase 1): involved in, ISO
